Transcription factor: NEUROD1 (neuronal differentiation 1)
Species: Homo sapiens
Database: ChEA3 tissue library, hematopoietic
Content: genes co-expressed with the factor in samples of this tissue

Co-expressed genes (300):
HEPACAM, CXCL14, RPSAP48, NEUROD2, MAFF, CNNM2, RPS6KA6, RAB12, ZNF688, AC006509.7, SOX11, RP11-113I24.1, LPAR4, SIX3, ATAD3C, RP11-93O17.2, LRRC69, KCNJ2, CELF4, EYA1, SLITRK2, GPM6A, BTBD9, SLITRK4, RP11-628J14.1,
KLLN, BTBD7P1, CADM1, MSX1, GABBR2, PCDHGA10, CAMK2B, MSR1, FGF8, SPATA4, NCALD, SDC3, RP11-38O23.4, ZNF302, SLC60A2P1, PDGFA, NEDD4L, SEZ6, CTD-2062F14.2, RP4-569D19.5, GJD2, EMP2, BCDIN3D, RP11-380I20.2, PLCE1,
LRTM1, FAM107A, RP11-129I12.3, PPARA, FADS3, MIXL1, CACNA1D, AC063956.1, AC063956.2, RP11-529J17.5, FXYD6P3, RP11-17E15.1, RP11-627K11.5, AC005042.1, AC006499.9, AC007322.5, AC008622.1, AC008641.1, AC011380.1, AC012363.1, AC016734.1, AC018902.1, AC022210.1, AC026449.1, AC055866.1,
AC069499.1, AC073130.2, AC091304.1, AC098784.1, AC104581.1, AC105009.1, AC126407.1, AL049872.1, AL138751.1, AL158839.1, AL356135.1, AP001888.1, CR759815.1, CR847794.1, CT476828.15, CT476828.7, CT476828.8, CTD-2031P19.4, GU182354.5, GU182358.3, HCG19P, IGHD1-1, IGHD1-14, IGHD1-20, IGHD1-26,
IGHD1-7, IGHD1OR15-1A, IGHD1OR15-1B, IGHD2-21, IGHD4-11, IGHD4-17, IGHD4-23, IGHD4-4, IGHD4OR15-4A, IGHD4OR15-4B, IGHD5-12, IGHD5-18, IGHD5-24, IGHD5-5, IGHD5OR15-5A, IGHD5OR15-5B, IGHD6-13, IGHD6-19, IGHD6-25, IGHD6-6, IGHD7-27, IGHV1OR16-2, IGHVIII-22-2, KRT18P53, NMTRS-TGA3-1,
RP1-66C13.2, RP11-145M9.2, RP11-157B13.10, RP11-23E10.5, RP11-324E6.8, RP11-395E19.5, RP11-432M8.4, RP11-435I10.6, RP11-467N20.8, RP11-552E4.4, RP6-166C19.17, RP6-166C19.18, RP6-166C19.20, RP6-166C19.23, RPL41P5, TRBD1, TRDD1, TRDD2, TRDD3, TSPY16P, USP9YP22, USP9YP24, WI2-1043J20.1, GS1-388B5.8, AC087651.1,
TSPY21P, AC087499.8, IGHVII-62-1, RP11-483E23.12, RP11-536P16.11, CH17-184J24.5, RP11-507A3.1, CTD-2057D4.2, AC006335.10, RP13-177J6.1, RP13-177J6.2, CT47A6, TRAPPC2P9, RP11-105L10.1, ELOCP13, TSPY18P, TSPY19P, CTD-2579N5.4, RP1-37N7.7, CYP3A137P, RP11-42I10.3, RP11-485B17.12, RP5-1193P9.2, KRTAP9-11P, CTB-147N14.7,
AC010154.2, CH17-223I5.7, GU182354.3, DUX4L12, RP11-153F5.2, KSR1P1, RP4-608O15.3, KRTAP5-14P, RP11-790L1.3, RP11-1236K1.11, AL135842.1, RP11-492L8.1, RP1-202I21.3, AP000351.4, RP11-564H18.1, PRAMEF28P, RPS27AP14, RP6-166C19.12, RP6-166C19.13, RP6-166C19.15, RP6-166C19.16, RP6-166C19.19, RP6-166C19.21, REXO1L4P, SLC25A1P2,
RP11-568A7.1, AC137527.2, RP11-932O9.3, RP5-1014O16.9, CACNA1A, RP11-160K17.1, AC009947.2, RP11-373F14.2, GU182353.5, RP1-232L24.5, PLA2G12AP2, ELOCP5, RP11-167H9.1, ELOCP4, RP11-657G5.2, GU182355.5, RP1-138A5.2, RP11-726G23.8, RP11-1437A8.7, RP11-23E10.7, RP5-901A4.5, AGPAT5P1, CTD-2194M22.1, AC007557.5, RP11-700E23.3,
RP11-75A5.1, USP9YP8, GU182352.6, RP1-209B9.2, RP11-144A16.4, RP11-475F14.1, AC004386.3, RP11-450H5.4, RP11-521D12.4, RP1-107N3.2, OR9G2P, RP11-468N14.8, RP11-14J16.1, CTC-457E21.7, AC007274.5, KCNJ15, AC009518.3, RP13-359K18.1, ELOCP17, RP3-393B19.1, RP13-93L13.2, MTCO3P46, RP11-148O7.2, TRIM60P10Y, WBP1LP5,
MRPS17P3, CHST5, RP11-121C1.1, AC006445.1, RBM22P7, RP11-37O16.8, TAAR7P, IGHVIII-25-1, RCC2P2, MTND5P22, CRPP1, OR5BP1P, AC009121.1, ELOCP10, ELOCP34, HLA-DQB3, HMGN1P34, HLA-N, RP11-510N19.3, RP11-484M3.5, CTD-2331H12.9, RP5-1021I20.7, RP4-667H12.4, ELOCP11, ELOCP16,
DEFB117, AC007274.2, RP13-34L8.8, RP11-366N18.2, IGHD2OR15-2A, IGHD2OR15-2B, AL133475.1, MTND1P1, TSPY24P, CH17-184J24.3, CH17-184J24.4, CH17-220P3.1, CH17-220P3.2, CH17-220P3.3, IGKV3-34, RP11-295P22.3, HSPE1P24, REXO1L9P, GS1-388B5.6, MEF2AP1, PPM1N, RP11-1437A8.2, RP11-154D6.2, ARL5AP1, RP11-468N14.7
